# chr2 239068817 239085926

Organism: Homo sapiens
Source: miEAA, miRBase Cluster precursor

microRNAs (2):
hsa-mir-4440, hsa-mir-4441
